# gibberellin 3-beta-dioxygenase activity

Organism: Arabidopsis thaliana
Source: Gene Ontology annotations
Aspect: molecular function
Evidence codes: IBA biological aspect of ancestor; IDA direct assay; IEA electronic annotation; IMP mutant phenotype; TAS traceable author statement

Catalysis of the reaction: a gibberellin + 2-oxoglutarate + O2 = a 3-beta-hydroxy-gibberellin + succinate + CO2.

Genes annotated directly (4):
- GA3OX4 (gibberellin 3-oxidase 4): enables, IDA PMID:16181493; IEA; IBA
- GA3OX2 (gibberellin 3-oxidase 2): enables, IDA PMID:9836749; IEA; IBA
- GA3OX1 (gibberellin 3-oxidase 1): enables, IMP PMID:2236013; IDA PMID:9625708; TAS PMID:9701576; IEA; 1 more
- GA3OX3 (gibberellin 3-oxidase 3): enables, IEA; IBA

Identifier: GO:0016707
Parent terms: is a 2-oxoglutarate-dependent dioxygenase activity
